Organism: Mus musculus
Source: Mouse Genome Informatics, Mammalian Phenotype annotations of single-gene genotypes

Genes whose perturbation gives this phenotype (2):
- Lmna (lamin A): Lmna<Dhe>/Lmna<+> PMID:22819531
- Hspg2 (perlecan (heparan sulfate proteoglycan 2)): Hspg2<tm1Ref>/Hspg2<tm1Ref> PMID:10579729

Phenotype: abnormal middle ear development
any anomaly in the development of the structures of any components of the tympanic cavity or its ossicles
Identifier: MP:0014516
Parent terms: is a abnormal middle ear morphology; is a abnormal ear development
